negative regulation of cell cycle phase transition
Mus musculus, Gene Ontology annotations

Any process that stops, prevents or reduces the frequency, rate or extent of cell cycle phase transition.

Identifier: GO:1901988
Synonyms: down regulation of cell cycle phase transition; down regulation of cell cycle transition; down-regulation of cell cycle phase transition; down-regulation of cell cycle transition; downregulation of cell cycle phase transition; downregulation of cell cycle transition
Parent terms: is a negative regulation of cell cycle process; is a regulation of cell cycle phase transition
Regulates: negatively regulates cell cycle phase transition
Child terms with annotated genes: cell cycle checkpoint signaling (159); negative regulation of mitotic cell cycle phase transition (168); negative regulation of meiotic cell cycle phase transition (7); negative regulation of metaphase/anaphase transition of cell cycle (38); negative regulation of cell cycle G2/M phase transition (75); negative regulation of cell cycle G1/S phase transition (68)
Aspect: biological process
Evidence codes: IEA electronic annotation; ISO sequence orthology

Genes annotated directly (3):
- Apbb2 (amyloid beta precursor protein binding family B member 2): involved in, ISO
- Apbb3 (amyloid beta precursor protein binding family B member 3): involved in, ISO
- Chek1 (checkpoint kinase 1): involved in, IEA

Further genes annotated to more specific terms (229):
Abraxas1, Acvr1, Apbb1, Apc, Arhgap33os, Atf2, Atf5, Atm, Atr, Atrip, Aurkb, Aven, Babam1, Babam2, Bard1, Bcl2, Birc5, Blm, Brca1, Brcc3, Brcc3dc, Brd7, Brsk1, Btn2a2, Bub1,
Bub1b, Bub3, Cacnb4, Ccl2, Ccnd1, Ccng1, Cdc14b, Cdc20, Cdc5l, Cdc5lrt8, Cdc5lrt9, Cdc73, Cdk1, Cdk2ap2, Cdk5rap3, Cdkn1a, Cdkn1b, Cdkn1c, Cdkn2b, Cdkn2d, Cdt1, Cenpe, Cep192, Cep63, Chek2,
Chfr, Chmp4c, Clock, Clspn, Creb3l1, Crlf3, Ctdsp1, Ctdsp2, Ctdspl, D7Ertd443e, Dact1, Dcun1d3, Dgkz, Dlg1, Dna2, Donson, Dot1l, Dtl, Dtx3l, E2f1, E2f7, Eif2ak4, Eme1, Eme2, Ercc6,
Etaa1, Ezh2, Fam107a, Fancd2, Fbxo31, Fbxo5, Fbxo7, Fhl1, Foxn3, Foxo4, Fzr1, Gas1, Gcna, Gigyf2, Gjc2, Gnb1l, Gpnmb, Gpr132, Gpr15lg, Gtpbp4, H2ax, Haspin, Hexim2, Hinfp, Hormad1,
Hormad2, Hus1, Hus1b, Ier3, Ik, Inhba, Inip, Ints3, Ints7, Jade1, Kank2, Khdc3, Klf4, Klhl22, Kntc1, Lyn, Macroh2a1, Mad1l1, Mad2l1, Mad2l1bp, Map3k20, Mapk14, Mbd4, Mbtps1, Mbtps2,
Mdc1, Men1, Miip, Mir26a-1, Mir26a-2, Mir26b, Mos, Mre11a, Mrnip, Msh2, Muc1, Mus81, Myo16, Nabp1, Nabp2, Nae1, Nbn, Ndc80, Nek11, Nop53, Nsun2, Nuf2, Ovol1, Pabir1, Parp9,
Pdik1l, Pinx1, Pkd2, Pkmyt1, Plk1, Plk3, Ppp2r3d, Prkdc, Prmt2, Prpf19, Psmg2, Pten, Ptpn11, Rad1, Rad17, Rad21, Rad50, Rad9a, Rad9b, Rb1, Rbbp8, Rbl1, Rbl2, Rfwd3, Rgcc,
Rhno1, Rint1, Rnf168, Rpa2, Rps27l, Sde2, Setmar, Slfn1, Sox2, Spc24, Spc25, Spdl1, Stk35, Stk38, Susd2, Syf2, Taok1, Taok2, Taok3, Tex14, Ticrr, Timeless, Tipin, Tiprl, Topbp1,
Tpr, Tpra1, Trex1, Triap1, Trim39, Trip13, Trp53, Trp53bp1, Tsnax, Ttk, Ufl1, Uimc1, Usp28, Usp44, Vps4a, Wac, Wee1, Xpc, Zc3h12d, Zfp207, Zfp36l1, Zfp36l2, Zfp655, Zfp830, Zfy2,
Zfyve19, Zw10, Zwilch, Zwint
